Compound: PD145355
Species: Homo sapiens
Database: Probes & Drugs

Targets (13):
- BAZ2A (bromodomain adjacent to zinc finger domain 2A): biochemical pActivity 6.06
- BAZ2B (bromodomain adjacent to zinc finger domain 2B): biochemical pActivity 5.44
- BRD4 (bromodomain containing 4): biochemical pActivity 7.12
- BRD9 (bromodomain containing 9): biochemical pActivity 6.64
- BRPF1 (bromodomain and PHD finger containing 1): biochemical pActivity 5.82
- CECR2 (CECR2 histone acetyl-lysine reader): biochemical pActivity 6.62
- CREBBP (CREB binding lysine acetyltransferase): biochemical pActivity 6.25
- EP300 (EP300 lysine acetyltransferase): biochemical pActivity 6.57
- PBRM1 (polybromo 1): biochemical pActivity 5.12
- SMARCA2 (SWI/SNF related BAF chromatin remodeling complex subunit ATPase 2): biochemical pActivity 5.17
- SMARCA4 (SWI/SNF related BAF chromatin remodeling complex subunit ATPase 4): biochemical pActivity 5.05
- TAF1 (TATA-box binding protein associated factor 1): biochemical pActivity 6.34
- TRIM24 (tripartite motif containing 24): biochemical pActivity 6.04
